Organism: Homo sapiens
Source: miEAA, NPInter mature

microRNAs (19):
hsa-miR-1262, hsa-miR-9-3p, hsa-miR-3529-5p, hsa-miR-506-3p, hsa-miR-3129-5p, hsa-miR-3137, hsa-miR-19a-3p, hsa-miR-3132, hsa-miR-5688, hsa-miR-183-3p, hsa-miR-379-3p, hsa-miR-124-3p, hsa-miR-495-3p, hsa-miR-19b-1-5p, hsa-miR-222-3p, hsa-miR-199b-3p, hsa-miR-218-1-3p, hsa-miR-19b-2-5p, hsa-miR-199a-3p

microRNA set: MYO10
